Organism: Homo sapiens
Source: Harmonizome dataset Reactome Pathways
Set type: pathway
Association: protein-pathway associations from curated pathways
Measurement: association by literature curation

Genes (13):
- NGF (nerve growth factor)
- UBB (ubiquitin B)
- RELA (RELA proto-oncogene, NF-kB subunit)
- UBC (ubiquitin C)
- SQSTM1 (sequestosome 1)
- NGFR (nerve growth factor receptor)
- NFKBIA (NFKB inhibitor alpha)
- UBA52 (ubiquitin A-52 residue ribosomal protein fusion product 1)
- IKBKB (inhibitor of nuclear factor kappa B kinase subunit beta)
- TRAF6 (TNF receptor associated factor 6)
- NFKB1 (nuclear factor kappa B subunit 1)
- RPS27A (ribosomal protein S27a)
- IRAK1 (interleukin 1 receptor associated kinase 1)

Set: NF-kB is activated and signals survival
Link: http://www.reactome.org/PathwayBrowser/#/R-HSA-209560
